BRCA1 (BRCA1 DNA repair associated)
Homo sapiens, TransmiR v3, ChIP-seq

Level 1: binding at a predicted promoter (167):
hsa-mir-3646, hsa-mir-1303, hsa-mir-4746, hsa-mir-15a, hsa-mir-3150a, hsa-mir-3913-2, hsa-mir-4741, hsa-mir-6772, hsa-mir-4638, hsa-mir-3188, hsa-mir-1206, hsa-mir-128-1, hsa-mir-6757, hsa-mir-12114, hsa-mir-4754, hsa-mir-4793, hsa-mir-3658, hsa-mir-6724-3, hsa-mir-5188, hsa-mir-10393, hsa-mir-4804, hsa-mir-10396a, hsa-mir-193b, hsa-mir-125b-1, hsa-mir-10397,
hsa-mir-564, hsa-mir-24-1, hsa-mir-12119, hsa-mir-4442, hsa-mir-1305, hsa-mir-563, hsa-mir-6131, hsa-mir-1538, hsa-mir-16-1, hsa-mir-4440, hsa-mir-3199-1, hsa-mir-3155a, hsa-mir-1271, hsa-let-7a-2, hsa-mir-4678, hsa-mir-1296, hsa-mir-6740, hsa-mir-12136, hsa-mir-4726, hsa-mir-663a, hsa-mir-12117, hsa-mir-550a-2, hsa-mir-5584, hsa-mir-3202-1, hsa-mir-33b,
hsa-mir-6724-2, hsa-mir-1205, hsa-mir-5787, hsa-mir-7-3, hsa-mir-23b, hsa-mir-6777, hsa-mir-100, hsa-mir-5194, hsa-mir-6081, hsa-mir-6724-1, hsa-mir-4530, hsa-mir-639, hsa-mir-6073, hsa-mir-5696, hsa-mir-3124, hsa-mir-486-1, hsa-mir-10394, hsa-mir-5087, hsa-mir-6799, hsa-mir-10395, hsa-mir-4660, hsa-mir-548aw, hsa-mir-4296, hsa-mir-6529, hsa-mir-9986,
hsa-mir-615, hsa-mir-661, hsa-mir-6129, hsa-mir-3128, hsa-mir-27b, hsa-mir-3064, hsa-mir-6835, hsa-mir-3678, hsa-mir-7-2, hsa-mir-8076, hsa-mir-4645, hsa-mir-601, hsa-mir-6821, hsa-mir-1843, hsa-mir-4669, hsa-let-7d, hsa-mir-9851, hsa-mir-4737, hsa-mir-4677, hsa-mir-1179, hsa-mir-628, hsa-mir-3684, hsa-mir-718, hsa-mir-8072, hsa-mir-4256,
hsa-mir-5088, hsa-mir-6716, hsa-mir-497, hsa-mir-30a, hsa-mir-4477a, hsa-mir-1248, hsa-mir-4521, hsa-mir-7-1, hsa-mir-10392, hsa-mir-10523, hsa-mir-4522, hsa-mir-2467, hsa-mir-4306, hsa-mir-1234, hsa-mir-12130, hsa-mir-4712, hsa-mir-3913-1, hsa-mir-3184, hsa-mir-3648-2, hsa-mir-195, hsa-mir-612, hsa-mir-651, hsa-mir-10526, hsa-let-7a-1, hsa-mir-3649,
hsa-mir-3613, hsa-mir-4757, hsa-let-7f-1, hsa-mir-4731, hsa-mir-4444-1, hsa-mir-10401, hsa-mir-10396b, hsa-mir-7112, hsa-mir-7976, hsa-mir-190a, hsa-mir-1207, hsa-mir-6754, hsa-mir-4734, hsa-mir-1471, hsa-mir-6724-4, hsa-mir-3193, hsa-mir-6728, hsa-mir-5047, hsa-mir-1291, hsa-mir-4999, hsa-mir-3134, hsa-mir-3661, hsa-mir-7705, hsa-mir-5582, hsa-mir-6505,
hsa-mir-4767, hsa-mir-4665, hsa-mir-8075, hsa-mir-6780b, hsa-mir-4795, hsa-mir-4733, hsa-mir-3143, hsa-mir-4441, hsa-mir-4488, hsa-mir-365a, hsa-mir-6825, hsa-mir-6737, hsa-mir-7150, hsa-mir-1184-1, hsa-mir-760, hsa-mir-6726, hsa-mir-3648-1

Level 2: binding at a promoter supported by high-throughput data (298):
hsa-mir-6882, hsa-mir-5090, hsa-mir-29b-2, hsa-mir-624, hsa-mir-4644, hsa-mir-4730, hsa-mir-6075, hsa-mir-933, hsa-mir-6894, hsa-mir-6752, hsa-mir-6826, hsa-mir-1277, hsa-mir-4779, hsa-mir-6878, hsa-mir-30e, hsa-mir-762, hsa-mir-6766, hsa-mir-1908, hsa-mir-3157, hsa-mir-4453, hsa-mir-4774, hsa-mir-3192, hsa-mir-6727, hsa-mir-6084, hsa-mir-939,
hsa-mir-6802, hsa-mir-6729, hsa-mir-941-5, hsa-mir-3657, hsa-mir-5587, hsa-mir-3115, hsa-mir-7106, hsa-mir-6778, hsa-mir-6751, hsa-mir-1304, hsa-mir-6857, hsa-mir-21, hsa-mir-4467, hsa-mir-6755, hsa-mir-769, hsa-mir-641, hsa-mir-320a, hsa-mir-607, hsa-mir-423, hsa-mir-4688, hsa-mir-1253, hsa-mir-6895, hsa-mir-4787, hsa-mir-614, hsa-mir-619,
hsa-mir-4782, hsa-mir-4295, hsa-mir-4448, hsa-let-7f-2, hsa-mir-6516, hsa-mir-1227, hsa-mir-3680-1, hsa-mir-30d, hsa-mir-659, hsa-mir-4723, hsa-mir-6504, hsa-mir-3973, hsa-mir-634, hsa-mir-374b, hsa-mir-19a, hsa-mir-3912, hsa-mir-6849, hsa-mir-98, hsa-mir-1204, hsa-mir-3130-2, hsa-mir-19b-1, hsa-mir-320b-2, hsa-mir-3140, hsa-mir-3120, hsa-mir-1307,
hsa-mir-6806, hsa-mir-30b, hsa-mir-6848, hsa-mir-4721, hsa-mir-5010, hsa-mir-92a-1, hsa-mir-3198-2, hsa-mir-6125, hsa-mir-3917, hsa-mir-7161, hsa-mir-2909, hsa-mir-4642, hsa-mir-4651, hsa-mir-611, hsa-mir-7114, hsa-mir-7110, hsa-mir-8055, hsa-mir-586, hsa-mir-616, hsa-mir-6836, hsa-mir-1226, hsa-mir-29c, hsa-mir-3656, hsa-mir-6804, hsa-mir-558,
hsa-mir-548at, hsa-mir-6733, hsa-mir-30c-1, hsa-mir-15b, hsa-mir-4685, hsa-mir-3146, hsa-mir-6124, hsa-mir-4720, hsa-mir-1180, hsa-mir-4681, hsa-mir-5006, hsa-mir-6764, hsa-mir-640, hsa-mir-4485, hsa-mir-629, hsa-mir-593, hsa-mir-4519, hsa-mir-625, hsa-mir-3611, hsa-mir-943, hsa-mir-4482, hsa-mir-4745, hsa-mir-20a, hsa-mir-3121, hsa-mir-6829,
hsa-mir-6834, hsa-mir-421, hsa-mir-941-3, hsa-mir-941-4, hsa-let-7i, hsa-mir-16-2, hsa-mir-8077, hsa-mir-6514, hsa-mir-548o-2, hsa-mir-4750, hsa-mir-664b, hsa-mir-623, hsa-mir-5089, hsa-mir-6837, hsa-mir-4534, hsa-mir-1236, hsa-mir-5001, hsa-mir-630, hsa-mir-18a, hsa-mir-6871, hsa-mir-941-2, hsa-mir-5697, hsa-mir-4786, hsa-mir-6820, hsa-mir-548aa-2,
hsa-mir-6877, hsa-mir-588, hsa-mir-3173, hsa-mir-28, hsa-mir-4744, hsa-mir-95, hsa-mir-6508, hsa-mir-3620, hsa-mir-151a, hsa-mir-374a, hsa-mir-6847, hsa-mir-3652, hsa-mir-4657, hsa-mir-491, hsa-mir-3199-2, hsa-mir-499a, hsa-mir-7107, hsa-mir-4452, hsa-mir-545, hsa-mir-324, hsa-mir-3662, hsa-mir-636, hsa-mir-4461, hsa-mir-6873, hsa-mir-3177,
hsa-mir-6743, hsa-mir-6747, hsa-mir-4666a, hsa-mir-4727, hsa-mir-3651, hsa-mir-6812, hsa-mir-3610, hsa-mir-1233-2, hsa-mir-5706, hsa-mir-548l, hsa-mir-5695, hsa-mir-6789, hsa-mir-3165, hsa-mir-626, hsa-mir-1278, hsa-mir-4751, hsa-mir-4470, hsa-mir-548d-1, hsa-mir-6797, hsa-mir-4498, hsa-mir-4738, hsa-mir-3655, hsa-mir-5000, hsa-mir-544b, hsa-mir-4753,
hsa-mir-17, hsa-mir-647, hsa-mir-6817, hsa-mir-4523, hsa-mir-1284, hsa-mir-4646, hsa-mir-4292, hsa-mir-4512, hsa-mir-6807, hsa-mir-22, hsa-mir-1233-1, hsa-mir-3667, hsa-mir-3677, hsa-mir-1825, hsa-mir-6780a, hsa-mir-6816, hsa-mir-5009, hsa-mir-339, hsa-mir-3153, hsa-mir-589, hsa-mir-6512, hsa-mir-3122, hsa-mir-590, hsa-mir-4515, hsa-mir-4438,
hsa-mir-1322, hsa-mir-4258, hsa-mir-6776, hsa-mir-583, hsa-mir-6875, hsa-mir-6850, hsa-mir-4458, hsa-mir-4263, hsa-mir-6734, hsa-mir-7854, hsa-mir-6803, hsa-mir-7111, hsa-mir-1255b-2, hsa-mir-591, hsa-mir-1288, hsa-mir-579, hsa-mir-6831, hsa-mir-3605, hsa-mir-6723, hsa-mir-1181, hsa-mir-1290, hsa-mir-4285, hsa-mir-3944, hsa-mir-3144, hsa-mir-4742,
hsa-mir-1244-1, hsa-mir-4647, hsa-mir-4749, hsa-mir-3164, hsa-mir-4706, hsa-mir-562, hsa-mir-6844, hsa-mir-664a, hsa-mir-3942, hsa-mir-1289-1, hsa-mir-3176, hsa-mir-4690, hsa-mir-4781, hsa-mir-32, hsa-mir-6862-1, hsa-mir-5581, hsa-mir-658, hsa-mir-6823, hsa-mir-6771, hsa-mir-4695, hsa-mir-1914, hsa-mir-2278, hsa-mir-6739, hsa-mir-6741, hsa-mir-548h-3,
hsa-mir-6501, hsa-mir-6869, hsa-mir-6791, hsa-mir-941-1, hsa-mir-3136, hsa-mir-555, hsa-mir-3162, hsa-mir-6874, hsa-mir-5094, hsa-mir-877, hsa-mir-940, hsa-mir-6070, hsa-mir-4659a, hsa-mir-5091, hsa-mir-3941, hsa-mir-340, hsa-mir-6719, hsa-mir-6759, hsa-mir-6783, hsa-mir-3614, hsa-mir-632, hsa-mir-1292, hsa-mir-4655
